benzoic acid glucosyltransferase activity
Arabidopsis thaliana, Gene Ontology annotations

Catalysis of the reaction: benzoic acid + UDP-glucose = benzoic acid glucose ester + UDP.

Identifier: GO:0052641
Synonyms: benzoate glucosyltransferase activity; UDP:glucose:BA glucosyltransferase activity; UDP:glucose:benzoate glucosyltransferase activity; UDP:glucose:benzoic acid glucosyltransferase activity
Parent terms: is a UDP-glucosyltransferase activity
Aspect: molecular function
Evidence codes: IDA direct assay

Genes annotated directly (2):
- UGT74F1 (UDP-glycosyltransferase 74 F1): enables, IDA PMID:11641410
- UGT74F2 (UDP-glucosyltransferase 74F2): enables, IDA PMID:11641410
